Phenotype: cell cycle progression: delayed (camptothecin)
Species: Saccharomyces cerevisiae S288C
Database: Saccharomyces Genome Database phenotype annotations
Parent terms: is a cell cycle progression: delayed

Genes whose perturbation gives this phenotype (1):
- FUN30 (DNA-dependent ATPase FUN30): null, classical genetics, delay in cell cycle kinetics of G1 synchronized cells treated with camptothecin relative to wt cells PMID:33141948
